GO term: rRNA base methylation
Species: Rattus norvegicus
Database: Gene Ontology annotations
Description: The addition of a methyl group to an atom in the nucleoside base portion of a nucleotide residue in an rRNA molecule.
Identifier: GO:0070475
Parent terms: is a rRNA methylation
Child terms with annotated genes: rRNA (guanine-N7)-methylation (2)
Aspect: biological process
Evidence codes: IBA biological aspect of ancestor; IEA electronic annotation; ISO sequence orthology

Genes annotated directly (7):
- Alg9 (ALG9, alpha-1,2-mannosyltransferase): involved in, IEA
- Emg1 (EMG1 N1-specific pseudouridine methyltransferase): involved in, IEA; IBA; ISO
- Mettl15 (methyltransferase 15, mitochondrial 12S rRNA N4-cytidine): involved in, IBA; IEA; ISO
- Nop2 (NOP2 nucleolar protein): involved in, IBA
- Nsun5 (NOP2/Sun RNA methyltransferase 5): involved in, IBA; IEA; ISO
- Nsun6 (NOP2/Sun RNA methyltransferase 6): involved in, IBA
- Spout1 (SPOUT domain containing methyltransferase 1): involved in, ISO

Further genes annotated to more specific terms (2):
- Bud23 (BUD23, rRNA methyltransferase and ribosome maturation factor)
- Trmt112 (tRNA methyltransferase activator subunit 11-2)
